PCBP2 (Homo sapiens): relations recorded in MSigDB transcription factor motif sets

PCBP2 has its expression controlled by AHR; ELK1; FOXO4; GABPA; GABPB2; GCM1; HLF; ITGAL; MAZ; MEF2A; REPIN1; SOX9; SP1; TFAP4; VDR.